Organism: Homo sapiens
Source: miEAA, NPInter precursor

microRNAs (2):
- hsa-mir-194-2
- hsa-mir-421

microRNA set: ZRANB2
